GO term: aspartate metabolic process
Species: Candida tropicalis MYA-3404
Database: Gene Ontology annotations
Description: The chemical reactions and pathways involving aspartate, the anion derived from aspartic acid, 2-aminobutanedioic acid.
Identifier: GO:0006531
Synonyms: aspartate metabolism
Parent terms: is a amino acid metabolic process; is a dicarboxylic acid metabolic process
Aspect: biological process
Evidence codes: IEA electronic annotation

Genes annotated directly (1):
- HOM2 (aspartate-semialdehyde dehydrogenase): acts upstream of or within, IEA
